LMTK2
Homo sapiens, miEAA, miRTarBase mature

microRNAs (41):
- hsa-miR-1236-3p
- hsa-miR-1277-5p
- hsa-miR-1292-3p
- hsa-miR-1306-5p
- hsa-miR-150-5p
- hsa-miR-190a-3p
- hsa-miR-216a-5p
- hsa-miR-3147
- hsa-miR-3149
- hsa-miR-3157-5p
- hsa-miR-335-5p
- hsa-miR-378j
- hsa-miR-411-5p
- hsa-miR-4320
- hsa-miR-4425
- hsa-miR-450b-3p
- hsa-miR-4530
- hsa-miR-4691-3p
- hsa-miR-4691-5p
- hsa-miR-4753-3p
- hsa-miR-4768-5p
- hsa-miR-4782-5p
- hsa-miR-5011-5p
- hsa-miR-5089-5p
- hsa-miR-518c-5p
- hsa-miR-5706
- hsa-miR-615-3p
- hsa-miR-6513-5p
- hsa-miR-6515-3p
- hsa-miR-6728-5p
- hsa-miR-6749-3p
- hsa-miR-6758-3p
- hsa-miR-6792-3p
- hsa-miR-6807-5p
- hsa-miR-6809-3p
- hsa-miR-6832-5p
- hsa-miR-6833-3p
- hsa-miR-6839-5p
- hsa-miR-6875-3p
- hsa-miR-769-3p
- hsa-miR-7977
